Gene list: ARP7
Species: Saccharomyces cerevisiae
Database: YeastEnrichr library PPI Hubs BioGRID 2018
Set type: interaction partners of the named gene

Genes (57):
- ARP9 (Arp9p)
- ATG16 (Atg16p)
- BEM2 (GTPase-activating protein BEM2)
- CCR4 (CCR4-NOT core exoribonuclease subunit CCR4)
- CRM1 (exportin CRM1)
- DHH1 (DExD/H-box ATP-dependent RNA helicase DHH1)
- DSN1 (MIND complex subunit DSN1)
- GAL11 (Gal11p)
- GCN4 (amino acid starvation-responsive transcription factor GCN4)
- GLG2 (glycogenin glucosyltransferase GLG2)
- GRS2 (putative glycine--tRNA ligase)
- HAP4 (transcription factor HAP4)
- HHF1 (histone H4)
- HHF2 (histone H4)
- HHT1 (histone H3)
- HHT2 (histone H3)
- HTA1 (histone H2A)
- HTL1 (Htl1p)
- ISW1 (chromatin-remodeling ATPase ISW1)
- KSS1 (mitogen-activated serine/threonine-protein kinase KSS1)
- MED7 (mediator complex subunit MED7)
- MKT1 (Mkt1p)
- MLH2 (mismatch repair protein MLH2)
- MOT1 (DNA-binding ATPase)
- NAM7 (ATP-dependent RNA helicase NAM7)
- NFI1 (SUMO ligase NFI1)
- NPL6 (Npl6p)
- PSA1 (mannose-1-phosphate guanylyltransferase)
- PSK1 (serine/threonine protein kinase PSK1)
- RKM1 (protein-lysine N-methyltransferase)
- RSC1 (RSC subunit protein RSC1)
- RSC2 (Rsc2p)
- RSC3 (Rsc3p)
- RSC4 (Rsc4p)
- RSC58 (Rsc58p)
- RSC6 (Rsc6p)
- RSC8 (Rsc8p)
- RSC9 (Rsc9p)
- RTT102 (Rtt102p)
- SFH1 (Sfh1p)
- SNF11 (Snf11p)
- SNF2 (SWI/SNF catalytic subunit SNF2)
- SNF5 (Snf5p)
- SNF6 (Snf6p)
- SPT10 (Spt10p)
- SPT15 (TATA-binding protein)
- SRB4 (Srb4p)
- SSB2 (Hsp70 family ATPase SSB2)
- STH1 (RSC chromatin remodeling complex ATPase subunit STH1)
- SWI1 (Swi1p)
- SWI3 (Swi3p)
- SWI5 (DNA-binding transcription factor SWI5)
- SWP82 (Swp82p)
- TAF14 (TATA-binding protein-associated factor TAF14)
- URC2 (Urc2p)
- VPS1 (dynamin-like GTPase VPS1)
- YIL177C (Y' element ATP-dependent helicase)
